Organism: Homo sapiens
Source: RegNetwork (part 2 of 2)

Targets, continued:
NCKAP5L, NCOA3, NCSTN, NDFIP2, NDOR1, NDUFA1, NDUFA10, NDUFA13, NDUFAF3, NDUFAF4, NDUFAF7, NDUFAF8, NDUFB7, NDUFB9, NDUFS1, NDUFS2, NDUFS3, NEAT1, NECAB3, NECAP1, NECAP2, NEDD1, NEDD8, NEDD8-MDP1, NEK6,
NEK8, NEK9, NELFB, NELFE, NFAT5, NFATC2IP, NFKBIB, NFKBIE, NFKBIL1, NFS1, NFX1, NFYC-AS1, NGB, NGDN, NGLY1, NGRN, NHLRC2, NIBAN3, NIF3L1, NIFK-AS1, NIPAL2, NIPAL3, NIPBL, NIPBL-DT, NKD1,
NKIRAS2, NLK, NME1, NME1-NME2, NME7, NMNAT1, NMRAL1, NOC2L, NOC2LP2, NOC3L, NOL10, NOL12, NOL3, NOL4L, NOL7, NOM1, NOP14-AS1, NOP16, NOP2, NOP53, NOP56, NOP9, NORAD, NOS3, NOSIP,
NOTUM, NOXA1, NPAT, NR1H2, NR1H3, NR4A3, NRADDP, NRAS, NRBF2, NRIP1, NRM, NRN1, NSA2, NSD3, NSMCE1, NSMF, NSUN2, NSUN3, NSUN5, NSUN5P1, NSUN5P2, NSUN6, NT5C, NT5DC1, NT5DC2,
NTAQ1, NTHL1, NTMT1, NTRK1, NTSR1, NUBP1, NUBP2, NUCB1, NUCLEOLIN, NUDCD3, NUDT1, NUDT12, NUDT13, NUDT22, NUDT5, NUDT8, NUF2, NUMA1, NUP107, NUP155, NUP160, NUP214, NUP35, NUP37, NUP50,
NUP54, NUTF2, NUTM1, NXN, NXNL2, NXT1, NYAP1, OARD1, OCIAD2, ODAD3, ODAD4, ODF2, OFD1, OGFOD1, OGFOD2, OGFOD3, OGFRP1, OLA1, OMA1, OPA1, OPA3, OPN3, OR2T33, ORC1, ORC2,
ORC3, ORC4, ORMDL3, OSBPL11, OSBPL8, OSER1, OSER1-DT, OST4, OSTM1, OTUB1, OTUD5, OTUD7B, OTULIN, OVCA2, OXLD1, OXNAD1, OXSR1, OXTR, P2RX3, P2RX6, P2RY11, P2RY8, P4HB, PAAF1, PABPC1,
PABPC1L, PAF1, PAFAH1B2, PAIP2, PAK1, PAK1IP1, PANK2, PANK3, PANX1, PAQR4, PAQR7, PARD6G-AS1, PARG, PARGP1, PARK7, PARL, PARN, PARP11, PARP4, PARS2, PATZ1, PBRM1, PCBP1, PCBP1-AS1, PCCA,
PCDH8, PCED1A, PCGF1, PCGF2, PCID2, PCM1, PCMT1, PCNP, PCNT, PCNX3, PCOLCE-AS1, PCP2, PCSK7, PCTP, PCYT1A, PDAP1, PDCD11, PDCD2, PDCD4-AS1, PDCD6, PDCD6IP, PDE11A, PDE12, PDE4DIP, PDF,
PDIA6, PDLIM5, PDPK1, PEAK1, PEF1, PER1, PER2, PET100, PEX10, PEX11A, PEX12, PEX14, PEX16, PEX2, PEX39, PEX6, PFDN6, PFKM, PFKP, PFN1, PFN3, PFN4, PGAM5, PGAP2, PGAP3,
PGAP6, PGBD4, PGBD5, PGGT1B, PGK1, PGM2, PGM3, PGS1, PHAX, PHB2, PHC1, PHF1, PHF23, PHF5A, PHKA2, PHLPP1, PHOSPHO2, PHOSPHO2-KLHL23, PHRF1, PHTF1, PHYKPL, PI4KAP2, PICK1, PIDD1, PIGC,
PIGG, PIGH, PIGM, PIGO, PIGQ, PIGS, PIGT, PIGW, PIH1D1, PIH1D2, PIK3C3, PIK3R1, PIK3R4, PIM3, PISD, PITPNA-AS1, PITPNM1, PKIG, PKMYT1, PLCB3, PLCG2, PLD3, PLEKHA3, PLEKHA6, PLEKHA8,
PLEKHG2, PLEKHN1, PLEKHO2, PLGRKT, PLOD3, PLPBP, PLPP6, PLRG1, PLSCR3, PMF1, PML, PMM2, PMPCA, PMPCB, PMS2, PMS2P1, PMS2P2, PMS2P5, PNKD, PNKP, PNN, PNRC2, POC5, POFUT2, POFUT4,
POGK, POGLUT2, POGZ, POLA1, POLD4, POLDIP2, POLDIP3, POLH, POLI, POLL, POLQ, POLR1B, POLR1C, POLR1E, POLR2C, POLR2F, POLR2G, POLR2H, POLR2I, POLR2J, POLR2J2, POLR2J3, POLR2J4, POLR2K, POLR3A,
POLR3C, POLR3GL, POMGNT1, POMP, POP4, POP5, POP7, POU2F1, POU2F2, PPAN, PPAN-P2RY11, PPARD, PPCS, PPHLN1, PPID, PPIEL, PPIH, PPIL1, PPIL2, PPIL3, PPIL4, PPP1CA, PPP1R10, PPP1R11, PPP1R12B,
PPP1R15B, PPP1R18, PPP1R21, PPP1R26, PPP1R35, PPP1R9B, PPP2CB, PPP2R1A, PPP2R3C, PPP2R5E, PPP3R1, PPP4C, PPP6R1, PRADC1, PRAME, PRAME-AS, PRCP, PRDM4, PRDX5, PRELID1, PRICKLE3, PRKAB1, PRKAG1, PRKCSH, PRKD2,
PRKN, PRMT3, PRMT6, PRODH2, PRORP, PROSER1, PROSER3, PRP4K, PRPF18, PRPF19, PRPF31, PRPF38A, PRPF38B, PRPF4, PRPF6, PRR12, PRR14L, PRR15L, PRR3, PRRG2, PRSS30P, PSCA, PSD, PSD4, PSEN1,
PSENEN, PSG11, PSMA3-AS1, PSMA5, PSMA6, PSMB1, PSMB3, PSMB7, PSMC2, PSMC3IP, PSMC4, PSMC6, PSMD10, PSMD11, PSMD13, PSMD14, PSMD4, PSMD6, PSMD7, PSME2, PSME3, PSME3IP1, PSME4, PSMF1, PSMG3,
PSMG3-AS1, PTAR1, PTBP1, PTDSS2, PTER, PTGES2, PTGES2-DT, PTGES3L, PTGES3L-AARSD1, PTGFRN, PTGIR, PTGR3, PTGS1, PTK2B, PTK6, PTPN1, PTPN11, PTPN12, PTPN6, PTPRE, PTPRH, PTRH2, PTRHD1, PTS, PUF60,
PUM3, PURB, PUSL1, PWP2, PXMP2, PYGB, PYM1, PYROXD1, QARS, QKI, QNG1, QPCTL, QPRT, QSOX1, R3HCC1L, R3HDM1, RAB11A, RAB11B, RAB11FIP2, RAB12, RAB13, RAB18, RAB34, RAB40C, RAB4B,
RAB4B-EGLN2, RAB5A, RAB5B, RAB5C, RAB7A, RABEP2, RABEPK, RABGEF1, RABIF, RABL2A, RABL2B, RAC1, RAC2, RACGAP1, RACK1, RAD17, RAD21, RAD23A, RAD50, RAD51, RAD51D, RAE1, RAI14, RALA, RALB,
RALGAPB, RAMAC, RANBP1, RANGAP1, RAP1B, RAP2C, RAPH1, RARA, RARS1, RARS2, RASA4CP, RASAL3, RASSF1, RASSF5, RB1, RBBP4, RBBP5, RBBP9, RBM18, RBM22, RBM28, RBM3, RBM34, RBM45, RBM7,
RBMXL1, RBP5, RCE1, RCHY1, RCOR1, RECQL, RER1, REST, REX1BD, REXO4, REXO5, RFC2, RFC3, RFC4, RFNG, RFWD3, RFX3, RFXANK, RGL1, RGL2, RGP1, RGPD5, RGS5, RHBDD1, RHEB,
RHOA, RHOBTB2, RHOF, RHOT2, RHOU, RIC8A, RIMBP3, RIMBP3B, RIMBP3C, RING1, RIOK1, RIOK3, RIPK2, RIPK4, RIPOR1, RIPOR3, RLIG1, RMC1, RMDN1, RMND1, RMND5B, RNASE4, RNASEH1, RNF113A, RNF121,
RNF123, RNF126, RNF139, RNF14, RNF167, RNF168, RNF185, RNF20, RNF207, RNF208, RNF214, RNF216, RNF31, RNF32, RNF4, RNF40, RNF41, RNF44, RNF5, RNF5P1, RNF6, RNFT2, RNGTT, RNH1, RNMT,
RNPS1, RNU11, RNU12, RNU4ATAC, RNU6ATAC, ROCK1P1, ROMO1, RP9, RPAIN, RPAP1, RPE, RPF1, RPF2, RPGR, RPL11, RPL13A, RPL13AP5, RPL15, RPL23, RPL26, RPL27, RPL27A, RPL28, RPL29, RPL3,
RPL31, RPL32, RPL32P3, RPL34-DT, RPL35A, RPL36A, RPL36A-HNRNPH2, RPL37, RPL38, RPL39, RPL41, RPL6, RPL7L1, RPL8, RPLP2, RPN2, RPP38-DT, RPRD1B, RPS10, RPS10-NUDT3, RPS14, RPS15, RPS17, RPS18, RPS19,
RPS20, RPS21, RPS24, RPS25, RPS27L, RPS3A, RPS4Y1, RPS5, RPS6, RPS6KA1, RPS6KA3, RPS6KC1, RPS7, RPSA2, RPUSD1, RRAGA, RRAGC, RRAS, RRM2, RRM2B, RRP1, RRP12, RRP15, RRP36, RRP9,
RRS1, RRS1-DT, RSBN1, RSL1D1, RSL24D1, RSPH14, RSPH3, RSRC2, RTCA, RTEL1, RTEL1-TNFRSF6B, RTF2, RTN4, RTTN, RUBCN, RUMY1, RUNDC1, RUSF1, RUVBL1, RWDD1, RWDD3, RXRB, RXYLT1, SAGE1, SAMD10,
SAMD15, SAP130, SAP30BP, SAP30L, SAP30L-AS1, SAR1A, SAR1B, SARNP, SARS2, SART1, SASS6, SAT1, SAXO2, SBK1, SBNO2, SCAF1, SCAMP1, SCAMP2, SCAND1, SCAND2P, SCAND3, SCARNA12, SCARNA16, SCLY, SCMH1,
SCML1, SCN1B, SCN2A, SCNM1, SCO1, SCO2, SCP2, SCRN3, SCYL2, SCYL3, SDAD1, SDE2, SDF2L1, SDHAF1, SDHAF2, SDHB, SDHC, SDR39U1, SDR42E1, SEC11A, SEC13, SEC14L1, SEC16A, SEC22B, SEC23IP,
SEC24A, SEC24B-AS1, SEC24C, SEC31A, SEC61A1, SECISBP2, SEH1L, SEL1L, SELENON, SELENOS, SEM1, SEMA4B, SENP1, SENP5, SENP7, SEPT5-GP1BB, SEPTIN1, SEPTIN2, SEPTIN5, SEPTIN9, SERBP1, SERGEF, SERINC1, SERINC5, SERP1,
SERPINB1, SERPINB8, SERPIND1, SERPINE1, SERPINF1, SERPINF2, SERPINI1, SETD4, SETD5, SETD6, SF1, SF3A1, SF3A2, SF3A3, SF3B1, SF3B2, SF3B4, SF3B5, SF3B6, SFI1, SFSWAP, SFT2D1, SFT2D3, SGK1, SGMS1,
SGO2, SGSM2, SH2B1, SH2D4B, SH3BP2, SH3BP5L, SH3GL1, SH3GLB2, SHARPIN, SHC1, SHD, SHKBP1, SHOC2, SHQ1, SIAH2, SIK2, SIKE1, SIN3A, SIPA1, SIPA1L3, SIRT3, SIRT6, SIRT7, SKA1, SKAP1,
SKI, SKIC2, SKIC8, SLC12A2, SLC12A4, SLC15A4, SLC16A6, SLC17A9, SLC20A2, SLC22A31, SLC25A17, SLC25A20, SLC25A25, SLC25A26, SLC25A3, SLC25A38, SLC25A45, SLC25A46, SLC25A5, SLC25A51, SLC25A53, SLC25A6, SLC2A5, SLC30A5, SLC30A7,
SLC33A1, SLC33A2, SLC35A2, SLC35A3, SLC35A4, SLC35A5, SLC35B3, SLC35B4, SLC35C1, SLC35E1, SLC35E3, SLC35F6, SLC35H1, SLC37A1, SLC38A10, SLC38A12, SLC39A11, SLC39A13, SLC39A5, SLC39A7, SLC39A9, SLC44A1, SLC4A1AP, SLC4A2, SLC52A2,
SLC61A1, SLC6A6, SLC75A1, SLC7A6, SLC7A6OS, SLC9A5, SLC9A8, SLC9D1, SLF1, SLF2, SLIRP, SLU7, SLX4, SLX9, SMAD2, SMAD4, SMAP1, SMAP2, SMARCA4, SMARCAL1, SMARCC1, SMARCC2, SMC5, SMC5-DT, SMCHD1,
SMG7, SMG7-AS1, SMG8, SMIM11, SMIM14, SMIM15, SMIM19, SMIM20, SMIM26, SMIM7, SMN1, SMN2, SMNDC1, SMPD1, SMU1, SMUG1, SMYD2, SNAP47, SNAPC4, SNAPC5, SND1, SNHG11, SNHG20, SNHG6, SNIP1,
SNORA14B, SNORA21, SNORA22, SNORA28, SNORA29, SNORA3A, SNORA3B, SNORA41, SNORA48, SNORA51, SNORA52, SNORA60, SNORA69, SNORA71E, SNORA7A, SNORA7B, SNORD10, SNORD105, SNORD105B, SNORD110, SNORD139, SNORD32A, SNORD33, SNORD34, SNORD35A,
SNORD43, SNORD44, SNORD47, SNORD51, SNORD54, SNORD56, SNORD57, SNORD60, SNORD72, SNORD74, SNORD75, SNORD76, SNORD77, SNORD78, SNORD79, SNORD80, SNORD81, SNORD83A, SNORD84, SNORD86, SNORD87, SNORD95, SNORD96A, SNRNP200, SNRNP27,
SNRNP35, SNRPA, SNRPB, SNRPB2, SNRPC, SNRPD1, SNRPD2, SNRPD3, SNRPE, SNRPG, SNTB2, SNUPN, SNX1, SNX11, SNX12, SNX14, SNX19, SNX3, SNX5, SOAT2, SOCS4, SOCS7, SOD2-OT1, SON, SORT1,
SOWAHC, SOX8, SP1, SP140, SP140L, SP2, SP3, SPAG17, SPAG8, SPAST, SPATA17, SPATA2, SPATA21, SPATA2L, SPATA4, SPCS3, SPG11, SPG21, SPG7, SPHK2, SPICE1, SPIN2B, SPIN3, SPMIP4, SPMIP7,
SPON2, SPOPL, SPOUT1, SPPL2A, SPPL3, SPRED2, SPRYD3, SPSB2, SPSB3, SPTLC1, SPTY2D1, SRA1, SRBD1, SRCAP, SRD5A1, SREK1, SREK1IP1, SRP14, SRP14-DT, SRP19, SRP54, SRPRA, SRRD, SRRM2, SRSF5,
SSBP1, SSBP4, SSMEM1, SSR2, SSR3, SSU72, ST20, ST20-MTHFS, ST3GAL1, ST7L, STAM2, STARD3, STARD7, STAT1, STAT5A, STAT5B, STIL, STIM2, STK10, STK16, STK35, STK36, STK4, STK4-DT, STKLD1,
STMP1, STN1, STOML1, STOML2, STPG2, STRADA, STUB1, STX10, STX16, STX16-NPEPL1, STX8, STYXL1, SUCNR1, SUDS3, SUFU, SUGCT, SUGP1, SUGT1, SULT1A1, SULT1A2, SULT1A4, SULT2A1, SULT2B1, SUMO1, SUPT16H,
SUPT20H, SUPT3H, SUPT4H1, SUPT5H, SUPT6H, SURF1, SUSD1, SVOP, SWI5, SYAP1, SYF2, SYMPK, SYNCRIP, SYNGAP1, SYNJ1, SYNJ2BP, SYNJ2BP-COX16, SYNRG, SYPL1, SYT11, SYVN1, SZT2, TACC3, TACO1, TADA3,
TAF10, TAF11, TAF12, TAF13, TAF1B, TAF1C, TAF1D, TAF5L, TAF8, TAFAZZIN, TAL1, TANGO2, TANK, TARS1, TATDN1, TAX1BP1, TBC1D13, TBC1D14, TBC1D15, TBC1D17, TBC1D2, TBC1D22A, TBC1D8, TBK1, TBL3,
TBP, TBPL1, TBX21, TCEA1, TCEANC, TCOF1, TCP1, TCTA, TDG, TDP1, TEC, TECPR1, TECPR2, TEDC1, TEDC2, TEFM, TEKT4P2, TENT2, TEP1, TEPSIN, TERC, TERF1, TERF2, TES, TESK1,
TEX14, TEX22, TFAM, TFB1M, TFB2M, TFCP2, TFG, TFPT, TFRC, TGDS, TGIF2, TGIF2-RAB5IF, TGOLN2, THAP1, THAP10, THAP11, THAP2, THAP5, THAP6, THAP7-AS1, THEM4, THOC5, THOP1, THRAP3, THSD1P1,
THTPA, THUMPD3-AS1, TIGAR, TIGD1, TIGD4, TIGD6, TIGD7, TIMM10, TIMM10B, TIMM13, TIMM23, TIMM29, TIMM8B, TIMMDC1, TINF2, TIPARP, TIPRL, TLCD1, TLK1, TLN1, TM2D1, TM2D3, TM4SF5, TM6SF1, TM7SF3,
TM9SF1, TM9SF2, TM9SF3, TMA16, TMBIM4, TMBIM6, TMC8, TMCO1, TMED2, TMED3, TMED7, TMED7-TICAM2, TMED9, TMEM101, TMEM115, TMEM120A, TMEM126A, TMEM127, TMEM128, TMEM138, TMEM147, TMEM154, TMEM161B, TMEM161B-DT, TMEM167A,
TMEM175, TMEM179B, TMEM184C, TMEM187, TMEM191B, TMEM191C, TMEM192, TMEM198, TMEM203, TMEM208, TMEM216, TMEM218, TMEM219, TMEM222, TMEM223, TMEM230, TMEM234, TMEM248, TMEM250, TMEM258, TMEM33, TMEM38A, TMEM39A, TMEM41B, TMEM43,
TMEM44-AS1, TMEM50A, TMEM59, TMEM62, TMEM64, TMEM68, TMEM69, TMEM87A, TMEM94, TMEM9B, TMF1, TMUB1, TMUB2, TMX2, TMX2-CTNND1, TMX3, TNFAIP1, TNFRSF10D, TNFSF9, TNIP1, TNIP2, TNKS, TNNT1, TNPO3, TNRC6A,
TOB2P1, TOE1, TOLLIP, TOMM20, TOMM22, TOMM40, TOMM5, TOMM6, TOMM70, TOP3A, TOP3B, TOPBP1, TOPORS, TOR1A, TOR1AIP1, TOR1AIP2, TOR1B, TOX4, TP53RK, TP73, TPD52L2, TPGS1, TPI1P2, TPK1, TPM3,
TPP2, TPRG1L, TPRKB, TPRN, TPRXL, TPT1-AS1, TRADD, TRAF1, TRAF3IP2-AS1, TRAF6, TRAF7, TRAFD1, TRAIP, TRAPPC1, TRAPPC10, TRAPPC12, TRAPPC2, TRAPPC3, TRAPPC4, TRAPPC6B, TRIB3, TRIM10, TRIM13, TRIM23, TRIM26,
TRIM35, TRIM4, TRIM41, TRIM44, TRIM50, TRIM56, TRIM6, TRIM6-TRIM34, TRIM61, TRIP10, TRIP12, TRIP13, TRIP4, TRMO, TRMT10B, TRMT10C, TRMT11, TRMT112, TRMT13, TRMT6, TRMT61A, TRMU, TRNT1, TRPC4AP, TRPT1,
TRUB2, TSC2, TSG101, TSHZ1, TSLIG1, TSLIG3C, TSNARE1, TSNAX, TSNAX-DISC1, TSPAN31, TSR1, TSR3, TSSC2, TSSC4, TSSK6, TSTD2, TSTD3P, TTC1, TTC13, TTC14, TTC16, TTC23L, TTC39B, TTC4, TTC41P,
TTC9C, TTF1, TTI2, TTL, TTLL1, TTN-AS1, TTPAL, TUBB3, TUBB4B, TUBGCP4, TUBGCP6, TUFM, TUSC2, TUT1, TUT7, TVP23B, TWF1, TWIST2, TWNK, TXLNGY, TXN, TXN2, TXNDC12, TXNDC17, TXNL1,
TYK2, TYMP, TYMS, TYROBP, TYW1, TYW1B, TZMP1, U2AF1L4, U2AF2, U2SURP, UBA5, UBA52, UBA6, UBAC1, UBALD1, UBAP2L, UBE2B, UBE2D1, UBE2E3, UBE2G2, UBE2J2, UBE2L3, UBE2M, UBE2N, UBE2Q1,
UBE2Q2P1, UBE2V1, UBE2V2, UBE2W, UBE2Z, UBE3B, UBE4A, UBL5, UBL7, UBL7-DT, UBOX5, UBP1, UBR1, UBR3, UBR4, UBXN1, UBXN10, UBXN2B, UBXN6, UBXN8, UCK1, UEVLD, UGDH-AS1, UGGT1, UGGT2,
ULK3, UMAD1, UMPS, UNC45A, UNC50, UNC93B1, UNG, UQCC1, UQCC3, UQCR11, UQCRQ, URB1-DT, URM1, USE1, USF1, USHBP1, USP11, USP16, USP19, USP20, USP3, USP30, USP32, USP33, USP34,
USP36, USP37, USP38, USP39, USP4, USP48, USP5, USP9X, USPL1, UTP11, UTP14A, UTP18, UTP23, UTP25, UTP3, UTP6, UTS2R, UVRAG, UVSSA, VAC14, VAMP7, VANGL1, VAPB, VARS1, VCF1,
VCPIP1, VDAC1, VEZF1, VHL, VILL, VIPAS39, VIRMA, VMA12, VMP1, VPS11, VPS13B, VPS16, VPS18, VPS25, VPS26C, VPS36, VPS37C, VPS39, VPS41, VPS45, VPS4B, VPS51, VPS52, VPS53, VPS72,
VPS8, VPS9D1, VRK3, VSNL1, VTA1, VTI1A, VWA8-AS1, WAC, WAC-AS1, WARS1, WAS, WASF1, WASH2P, WASH3P, WASH5P, WASH7P, WASHC3, WASHC4, WASHC5, WASL, WBP1, WBP11, WBP1L, WDFY2, WDPCP,
WDR11, WDR11-DT, WDR24, WDR25, WDR26, WDR27, WDR3, WDR35, WDR36, WDR37, WDR4, WDR45, WDR46, WDR48, WDR55, WDR59, WDR5B, WDR73, WDR74, WDR75, WDR76, WDR83, WDR83OS, WDR90, WDR93,
WDR97, WEE2-AS1, WFDC3, WHR1, WRAP53, WRAP73, WRNIP1, WWOX, WWP2, XG, XKR6, XPC, XPNPEP3, XPOT, XRCC4, XRCC5, XRN2, YAE1, YAF2, YBEY, YDJC, YES1, YIPF2, YIPF3, YIPF4,
YIPF5, YJU2, YKT6, YME1L1, YRDC, YTHDF3, YWHAB, YWHAE, ZAR1L, ZBED11, ZBED5, ZBED8L, ZBTB1, ZBTB11-AS1, ZBTB17, ZBTB2, ZBTB21, ZBTB26, ZBTB34, ZBTB35, ZBTB43, ZBTB45, ZBTB49, ZBTB6, ZC3H10,
ZC3H13, ZC3H18, ZC3HC1, ZCCHC7, ZCCHC9, ZDHHC13, ZDHHC21, ZDHHC24, ZDHHC4, ZDHHC5, ZDHHC6, ZDHHC7, ZEB2, ZER1, ZFAND2A, ZFC3H1, ZFP3, ZFP36, ZFP36L1, ZFP37, ZFP41, ZFP62, ZFP64, ZFP69, ZFP91,
ZFP91-CNTF, ZFPL1, ZGPAT, ZIM2, ZKSCAN1, ZKSCAN3, ZKSCAN4, ZKSCAN5, ZKSCAN7, ZKSCAN8, ZMPSTE24, ZMYND12, ZNF101, ZNF121, ZNF124, ZNF132, ZNF133, ZNF134, ZNF136, ZNF138, ZNF140, ZNF142, ZNF143, ZNF160, ZNF165,
ZNF174, ZNF175, ZNF177, ZNF18, ZNF184, ZNF197, ZNF2, ZNF200, ZNF202, ZNF205, ZNF213, ZNF215, ZNF22-AS1, ZNF223, ZNF226, ZNF239, ZNF24, ZNF250, ZNF252P, ZNF252P-AS1, ZNF256, ZNF263, ZNF266, ZNF267, ZNF275,
ZNF276, ZNF277, ZNF280A, ZNF284, ZNF3, ZNF302, ZNF311, ZNF317, ZNF319, ZNF322, ZNF324, ZNF324B, ZNF329, ZNF333, ZNF343, ZNF35, ZNF384, ZNF394, ZNF396, ZNF398, ZNF407-AS1, ZNF408, ZNF410, ZNF416, ZNF419,
ZNF441, ZNF442, ZNF443, ZNF449, ZNF460, ZNF461, ZNF473, ZNF485, ZNF487, ZNF490, ZNF496, ZNF497, ZNF501, ZNF506, ZNF511, ZNF512, ZNF513, ZNF518A, ZNF528, ZNF544, ZNF548, ZNF549, ZNF552, ZNF557, ZNF561,
ZNF562, ZNF564, ZNF567, ZNF568, ZNF569, ZNF570, ZNF574, ZNF578, ZNF580, ZNF581, ZNF582, ZNF582-DT, ZNF584, ZNF585A, ZNF585B, ZNF593, ZNF594, ZNF595, ZNF596, ZNF597, ZNF598, ZNF605, ZNF606, ZNF610, ZNF616,
ZNF622, ZNF623, ZNF641, ZNF646, ZNF653, ZNF655, ZNF668, ZNF670, ZNF670-ZNF695, ZNF671, ZNF674, ZNF677, ZNF682, ZNF684, ZNF687, ZNF696, ZNF697, ZNF7, ZNF70, ZNF700, ZNF707, ZNF717, ZNF718, ZNF740, ZNF749,
ZNF750, ZNF766, ZNF773, ZNF776, ZNF778, ZNF782, ZNF785, ZNF787, ZNF79, ZNF790-AS1, ZNF791, ZNF799, ZNF805, ZNF808, ZNF81, ZNF815P, ZNF816, ZNF816-ZNF321P, ZNF829, ZNF830, ZNF836, ZNF837, ZNF841, ZNF846, ZNF850,
ZNF880, ZNHIT1, ZNHIT2, ZNRD2, ZNRD2-DT, ZNRF2, ZPBP, ZPR1, ZRANB2, ZRANB2-DT, ZRANB3, ZSCAN12, ZSCAN16, ZSCAN20, ZSCAN22, ZSCAN25, ZSCAN29, ZSCAN9, ZSWIM3, ZSWIM8, ZYX, ZZEF1, ZZZ3

Regulator: GABPA (GA binding protein transcription factor subunit alpha)
